# protein-glutamine glutaminase activity

Organism: Pseudomonas aeruginosa PAO1
Source: Gene Ontology annotations
Aspect: molecular function
Evidence codes: IBA biological aspect of ancestor; IEA electronic annotation

Catalysis of the reaction: L-glutaminyl-[protein] + H2O = L-glutamyl-[protein] + NH4+.

Genes annotated directly (5):
- PA0174 (hypothetical protein): enables, IEA
- PA0173 (chemotaxis response regulator protein-glutamate methylesterase): enables, IEA; IBA
- chpB (methylesterase): enables, IBA
- cheB3: enables, IEA; IBA
- PA1459 (chemotaxis-specific methylesterase): enables, IEA; IBA

Identifier: GO:0050568
Parent terms: is a hydrolase activity, acting on carbon-nitrogen (but not peptide) bonds, in linear amides; is a catalytic activity, acting on a protein
